# GTF2I (general transcription factor IIi)

Organism: Homo sapiens
Source: ChEA3 tissue library, endocrine glands
Content: genes co-expressed with the factor in samples of this tissue

Co-expressed genes (300):
GOLGB1, MTR, GRHL2, CHD6, PTPN21, MAGI1, MYO5C, CMTM4, CTNND1, RALGAPA2, SPECC1L, SMARCA2, PATJ, SPG11, DMXL1, UTRN, KIAA1671, CABIN1, LRBA, ZFYVE9, BLTP1, CDH1, AFF1, SORT1, FOCAD,
UNC13B, PTPN13, RBL2, ZFP62, TOP2B, ITPR1, DOCK1, PBX1, PCM1, FYCO1, YLPM1, RANBP2, SPTLC3, ARID1B, SPTAN1, NCOR1, MARF1, SH3BGRL2, KDM3B, NR3C2, C2CD5, ARHGEF5, TRAK1, RALGPS1, CREB3L2,
VPS13D, CPLANE1, SETX, ARHGEF12, TMTC2, GLG1, PARP8, PJA2, EPB41L5, ATP8B1, PCDHGB3, HECTD1, SPEN, ZNF132, CRYBG3, NEBL, TRIM2, BCL2, HECTD4, TMED8, ATP9A, FLNB, ARHGEF34P, COL4A5, PTPRG,
FBXO25, LRP2, EIF4G3, CELSR2, HSD17B4, SYNE2, AFDN, GTF3C1, NUMA1, SCAF11, RP4-631H13.6, TNRC18, TBC1D5, ATRN, SNX19, NBR1, TRRAP, MYO5B, RP11-848G14.5, RP11-317B17.4, SETBP1, OCLN, DOCK3, USP54, TCF20,
SCUBE3, AC026348.1, PCYOX1, VPS13C, KAT6B, CUBN, FHDC1, TSHR, TMEM178B, LRIG3, DENND11, RRBP1, HEG1, AC124312.1, ITSN2, DDX17, RAPGEF2, SLIT3, LRP6, DCAF8, ARHGAP31, NSD1, MED28P3, MAGI3, ATP8A1,
EXOC4, RNF38, LRRC37A4P, NT5C2, SLC4A4, MAP3K1, CUX1, HMGN2P28, SLC2A10, TASOR, MACF1, THADA, CGNL1, TAF1, CROT, RP11-403I13.10, WDR7, UBR3, PLEKHH1, FAM184A, TEX2, SORBS2, SLC20A2, LONP2, PIK3CB,
FARP1, TRANK1, KIF13A, ZNF148, MYCBP2, BCR, ADD3, PARD3B, PRDM11, PHB1P6, SORL1, STXBP5L, WWOX, NFIA, BPTF, CTD-2553L13.7, ZNF772, MON2, AKAP1, FGFR2, LRP8, POLI, ITGA9, CFLAR, FAN1,
BMPR1A, ERLIN2, ZNF84, ZDHHC2, WDR72, SNED1, SLC44A1, ADGRL2, GPR107, KDM4C, ALMS1, AKAP13, STAT3, C6orf89, ZMYND11, RBM47, PIK3R4, STARD13, AFAP1L2, ERCC6, NTRK2, MPRIP, BBS9, TASOR2, SVIL,
HOMER1, HERC1, OR2A7, DDX10P1, CBX5, DOP1A, WASH5P, NMNAT1P1, RP11-98J23.1, RP11-220I1.4, AHCYL2, VSIG10, ARAP2, HERC2, TRAPPC9, CLDN20, ZNF740, RP11-73M18.11, ZBTB7C, SSR1P1, HIPK1, CAPN7, RP11-342L8.2, EIF4B, UNC5C,
ZZEF1, PTPRM, SASH1, AC104058.1, PAFAH1B1, DICER1, KDR, MAP3K2, PLPP3, RELCH, MPDZ, HYDIN, COL4A3, RP11-320P11.1, TTC3, KIAA1217, DTNB, TG, BIRC6, TIMP3, SLC26A4, KRTAP5-11, ATXN7L3B, NCOA2, ALPK1,
MAPK14, ADAR, MBTPS1, MBOAT1, ERVW-1, HOOK1, CREBBP, SLC5A3, FAM168A, LIPG, CTC-493P15.2, ZNF507, KDM4B, RP11-12J10.3, NNT, AC009237.11, IRS4, ATXN1, USP34, ELMO1, PAX8, RP11-124L9.2, BICRAL, APBB2, CLIP4,
HUWE1, CTAGE8, CNOT1, ZNF33A, KMT2C, CAPS2, CDON, AP000769.1, CFAP44, LRRC1, FAM53B, RP11-114N19.5, OR2A13P, ENPP7P10, CTNNA1, ZNF214, ZNF471, TM9SF2, CLN5, CARINH, TMF1, ST3GAL1, NONOP2, RAPH1, LARP1
